Organism: Gallus gallus
Source: Gene Ontology annotations
Aspect: biological process
Evidence codes: IBA biological aspect of ancestor; IEA electronic annotation; ISS sequence or structural similarity

Genes annotated directly (2):
- RAB10 (RAB10, member RAS oncogene family): involved in, IEA; ISS
- RAB3GAP2 (RAB3 GTPase activating non-catalytic protein subunit 2): involved in, IBA; IEA

GO term: establishment of protein localization to endoplasmic reticulum membrane
The directed movement of a protein to a specific location in the endoplasmic reticulum membrane.
Identifier: GO:0097051
Synonyms: establishment of protein localisation in endoplasmic reticulum membrane; establishment of protein localization in endoplasmic reticulum membrane
Parent terms: is a establishment of protein localization to endoplasmic reticulum; is a establishment of protein localization to membrane
